HDGF (Homo sapiens): relations recorded in curated interaction databases

HDGF interacts with AAR2 (BioGRID) [PMID 28515276]; ABCF1 (IntAct/BioGRID) [PMID 21907836]; ACTB (BioGRID) [PMID 35831314]; ACTL6A (BioGRID) [PMID 21907836]; AGR2 (BioGRID) [PMID 31436131]; AGRN (BioGRID) [PMID 29872149]; AHCY (BioGRID) [PMID 22863883, 35831314]; AIFM1 (BioGRID) [PMID 35831314]; AKT3 (IntAct/BioGRID) [PMID 32707033]; ALYREF (IntAct/BioGRID) [PMID 21907836]; APEX1 (BioGRID) [PMID 34079125]; API5 (BioGRID) [PMID 35831314]; APP (BioGRID) [PMID 21244100]; ARAF (IntAct/BioGRID) [PMID 32707033]; ARID4A (BioGRID) [PMID 35831314]; ASB6 (BioGRID) [PMID 22863883]; ATAD3A (IntAct/BioGRID) [PMID 21907836]; BAP1 (BioGRID) [PMID 35446349]; BAZ1B (BioGRID) [PMID 21907836]; BIRC3 (BioGRID) [PMID 30948266]; BMS1 (IntAct/BioGRID) [PMID 21907836]; BRD4 (BioGRID) [PMID 32416067, 35987950]; BRIX1 (IntAct/BioGRID) [PMID 21907836]; BUB3 (BioGRID) [PMID 21907836]; C1QBP (BioGRID) [PMID 35831314].
HDGF interacts with C7orf50 (IntAct/BioGRID) [PMID 21907836]; C8orf33 (IntAct/BioGRID) [PMID 21907836]; CAPZB (BioGRID) [PMID 35271311]; CBX3 (BioGRID) [PMID 21907836, 34079125]; CCND1 (BioGRID) [PMID 35831314]; CCNF (BioGRID) [PMID 36114006]; CDC5L (IntAct/BioGRID) [PMID 21907836]; CDK1 (IntAct/BioGRID) [PMID 21907836]; CDK8 (IntAct/BioGRID) [PMID 29568061]; CKAP4 (BioGRID) [PMID 21907836]; CKB (BioGRID) [PMID 35831314]; CNDP2 (BioGRID) [PMID 35831314]; COLGALT1 (BioGRID) [PMID 35831314]; CORO2A (BioGRID) [PMID 35831314]; CPNE2 (IntAct/BioGRID) [PMID 28514442, 33961781]; CPOX (BioGRID) [PMID 35831314]; CROCC (BioGRID) [PMID 22863883]; CSNK2A1 (BioGRID) [PMID 35271311]; CTBP1 (BioGRID) [PMID 35831314]; CTNNB1 (BioGRID) [PMID 35831314]; DDX1 (IntAct/BioGRID) [PMID 21907836]; DDX17 (IntAct/BioGRID) [PMID 21907836]; DDX21 (IntAct/BioGRID) [PMID 21907836]; DDX39A (BioGRID) [PMID 35831314]; DDX47 (IntAct/BioGRID) [PMID 21907836].
HDGF interacts with DDX5 (IntAct/BioGRID) [PMID 21907836, 35831314]; DDX50 (IntAct/BioGRID) [PMID 21907836]; DEK (BioGRID) [PMID 21907836]; DHX15 (IntAct/BioGRID) [PMID 21907836]; DHX30 (IntAct/BioGRID) [PMID 21907836]; DHX9 (IntAct/BioGRID) [PMID 21907836]; DIMT1 (IntAct/BioGRID) [PMID 21907836]; DNAJA1 (BioGRID) [PMID 21907836]; DRG1 (BioGRID) [PMID 21907836]; EBNA1BP2 (IntAct/BioGRID) [PMID 21907836]; EEF2 (BioGRID) [PMID 21907836]; EFTUD2 (IntAct/BioGRID) [PMID 21907836, 28515276]; EGFL6 (IntAct/BioGRID) [PMID 28514442, 33961781]; EGFR (BioGRID) [PMID 28065597]; EIF2AK2 (BioGRID) [PMID 21907836]; EIF2S1 (IntAct/BioGRID) [PMID 21907836]; EIF2S2 (BioGRID) [PMID 21907836, 27082860]; EIF2S3 (IntAct/BioGRID) [PMID 21907836]; EIF4ENIF1 (BioGRID) [PMID 34133714]; EIF5B (IntAct/BioGRID) [PMID 21907836]; EMC1 (BioGRID) [PMID 27342126]; EMD (IntAct/BioGRID) [PMID 17620012, 21907836]; ENO1 (BioGRID) [PMID 22658674]; EP300 (BioGRID) [PMID 33742100]; EWSR1 (BioGRID) [PMID 24999758].
HDGF interacts with EXOSC10 (IntAct/BioGRID) [PMID 21907836]; EXOSC2 (IntAct/BioGRID) [PMID 21907836]; EXOSC3 (IntAct/BioGRID) [PMID 21907836]; EXOSC6 (IntAct/BioGRID) [PMID 21907836]; EZH2 (BioGRID) [PMID 36517590]; FARSB (IntAct/BioGRID) [PMID 21907836]; FBL (IntAct/BioGRID) [PMID 21907836]; FOXA1 (BioGRID) [PMID 27926873]; FOXC1 (BioGRID) [PMID 34551306]; GNL3 (IntAct/BioGRID) [PMID 21907836]; GPR37 (IntAct/BioGRID) [PMID 28298427]; GRWD1 (IntAct/BioGRID) [PMID 21907836]; GTPBP1 (IntAct/BioGRID) [PMID 21907836]; H1-0 (BioGRID) [PMID 21907836]; H1-1 (BioGRID) [PMID 35831314]; H1-10 (IntAct/BioGRID) [PMID 21907836]; H1-2 (IntAct/BioGRID) [PMID 21907836]; H1-3 (IntAct/BioGRID) [PMID 21907836]; H1-4 (IntAct/BioGRID) [PMID 21907836]; H2BC10 (IntAct/BioGRID) [PMID 21907836, 25281560, 34079125]; H2BC12 (IntAct/BioGRID) [PMID 21907836]; H2BC21 (BioGRID) [PMID 21907836]; H2BC4 (IntAct/BioGRID) [PMID 21907836, 25281560, 34079125]; H2BC5 (IntAct/BioGRID) [PMID 21907836]; H2BC6 (IntAct/BioGRID) [PMID 21907836, 25281560, 34079125].
HDGF interacts with H2BC7 (IntAct/BioGRID) [PMID 21907836, 25281560, 34079125]; H2BC8 (IntAct/BioGRID) [PMID 21907836, 25281560, 34079125]; H3-3A (BioGRID) [PMID 36089195]; H3-3B (BioGRID) [PMID 36089195]; H3C1 (IntAct/BioGRID) [PMID 21907836, 25281560, 29568061, 36089195]; H3C10 (IntAct/BioGRID) [PMID 21907836, 25281560, 29568061, 36089195]; H3C11 (IntAct/BioGRID) [PMID 21907836, 25281560, 29568061, 36089195]; H3C12 (IntAct/BioGRID) [PMID 21907836, 25281560, 29568061, 36089195]; H3C2 (IntAct/BioGRID) [PMID 21907836, 25281560, 29568061, 36089195]; H3C3 (IntAct/BioGRID) [PMID 21907836, 25281560, 29568061, 36089195]; H3C4 (IntAct/BioGRID) [PMID 21907836, 25281560, 29568061, 36089195]; H3C6 (IntAct/BioGRID) [PMID 21907836, 25281560, 29568061, 36089195]; H3C7 (IntAct/BioGRID) [PMID 21907836, 25281560, 29568061, 36089195]; H3C8 (IntAct/BioGRID) [PMID 21907836, 25281560, 29568061, 36089195]; H4C1 (IntAct/BioGRID) [PMID 21907836]; H4C11 (IntAct/BioGRID) [PMID 21907836]; H4C12 (IntAct/BioGRID) [PMID 21907836]; H4C13 (IntAct/BioGRID) [PMID 21907836]; H4C14 (IntAct/BioGRID) [PMID 21907836]; H4C15 (IntAct/BioGRID) [PMID 21907836]; H4C16 (IntAct/BioGRID) [PMID 21907836]; H4C2 (IntAct/BioGRID) [PMID 21907836]; H4C3 (IntAct/BioGRID) [PMID 21907836]; H4C4 (IntAct/BioGRID) [PMID 21907836]; H4C5 (IntAct/BioGRID) [PMID 21907836].
HDGF interacts with H4C6 (IntAct/BioGRID) [PMID 21907836]; H4C8 (IntAct/BioGRID) [PMID 21907836]; H4C9 (IntAct/BioGRID) [PMID 21907836]; HDAC1 (IntAct/BioGRID) [PMID 21907836]; HDAC2 (IntAct/BioGRID) [PMID 21907836]; HDGFL2 (BioGRID) [PMID 33961781]; HMGA2 (BioGRID) [PMID 21907836]; HMGN1 (BioGRID) [PMID 21907836]; HNRNPA2B1 (IntAct/BioGRID) [PMID 21907836]; HNRNPA3 (IntAct/BioGRID) [PMID 21907836]; HNRNPH1 (BioGRID) [PMID 26760575]; HNRNPK (BioGRID) [PMID 35831314]; HNRNPL (BioGRID) [PMID 35831314]; HNRNPU (IntAct/BioGRID) [PMID 21907836, 35831314]; HP1BP3 (BioGRID) [PMID 21907836]; HSD17B10 (BioGRID) [PMID 21907836]; HSPA1A (BioGRID) [PMID 32687490]; HSPA1B (BioGRID) [PMID 32687490]; HSPA7 (BioGRID) [PMID 32687490]; HSPA8 (BioGRID) [PMID 32687490]; HSPA9 (BioGRID) [PMID 21907836]; ILF3 (BioGRID) [PMID 35831314]; INTS10 (IntAct/BioGRID) [PMID 21907836]; INTS13 (IntAct/BioGRID) [PMID 21907836]; INTS14 (IntAct/BioGRID) [PMID 21907836].
HDGF interacts with INTS15 (IntAct/BioGRID) [PMID 21907836]; IQGAP1 (BioGRID) [PMID 35831314]; JUN (IntAct/BioGRID) [PMID 21988832, 34959221]; KAT2A (BioGRID) [PMID 20946988]; KAT5 (BioGRID) [PMID 20946988]; KIF2A (IntAct/BioGRID) [PMID 21907836]; KPNA2 (IntAct/BioGRID) [PMID 21907836]; KRT1 (BioGRID) [PMID 21907836]; KRT10 (BioGRID) [PMID 21907836]; KRT18 (BioGRID) [PMID 35831314]; KRT2 (BioGRID) [PMID 21907836]; LMNA (IntAct/BioGRID) [PMID 29568061]; LMNB1 (BioGRID) [PMID 35831314]; LRRC59 (IntAct/BioGRID) [PMID 21907836]; LYAR (BioGRID) [PMID 21907836]; MACROH2A1 (BioGRID) [PMID 21907836]; MACROH2A2 (BioGRID) [PMID 21907836]; MAGEB2 (BioGRID) [PMID 21907836]; MAP4 (BioGRID) [PMID 21907836]; MAPK14 (BioGRID) [PMID 21907836]; MAPT (IntAct) [PMID 35063084]; MCTS1 (BioGRID) [PMID 22863883]; MIER1 (BioGRID) [PMID 35831314]; MOV10 (BioGRID) [PMID 22658674]; MPG (BioGRID) [PMID 21907836].
HDGF interacts with MRPS22 (BioGRID) [PMID 21907836]; MRPS27 (BioGRID) [PMID 21907836]; MRTO4 (IntAct/BioGRID) [PMID 21907836]; MSH6 (BioGRID) [PMID 26344197]; MSN (BioGRID) [PMID 35831314]; MYBBP1A (IntAct/BioGRID) [PMID 21907836]; MYC (BioGRID) [PMID 35013218, 36424410]; MYCN (BioGRID) [PMID 35013218]; MYLK4 (IntAct/BioGRID) [PMID 32707033]; NACA (IntAct/BioGRID) [PMID 21907836]; NAP1L1 (BioGRID) [PMID 34959221]; NCL (IntAct/BioGRID) [PMID 21907836]; NCOR1 (BioGRID) [PMID 35831314]; NCOR2 (BioGRID) [PMID 35831314]; NMI (BioGRID) [PMID 35831314]; NOP2 (IntAct/BioGRID) [PMID 21907836]; NSD2 (BioGRID) [PMID 31248990]; NTRK1 (BioGRID) [PMID 25921289]; NUDC (BioGRID) [PMID 21907836]; NXF1 (BioGRID) [PMID 22658674]; OLA1 (BioGRID) [PMID 22863883]; OPTN (BioGRID) [PMID 31723608]; OTUB1 (IntAct) [PMID 26752685]; PARP1 (IntAct/BioGRID) [PMID 21907836, 34079125]; PDCD4 (BioGRID) [PMID 35831314].
HDGF interacts with PDK1 (IntAct/BioGRID) [PMID 32707033]; PGAM5 (IntAct/BioGRID) [PMID 21907836]; PHF6 (BioGRID) [PMID 21907836]; PIH1D1 (BioGRID) [PMID 28515276]; PLEKHA4 (BioGRID) [PMID 31091453]; PLS3 (BioGRID) [PMID 21907836]; POLDIP3 (IntAct/BioGRID) [PMID 21907836]; POLRMT (IntAct/BioGRID) [PMID 21907836]; PRKDC (IntAct/BioGRID) [PMID 21907836]; PRKN (BioGRID) [PMID 24244333, 35987950]; PRMT5 (BioGRID) [PMID 21907836]; PRNP (IntAct/BioGRID) [PMID 29791485]; PRSS3 (BioGRID) [PMID 21907836]; PSIP1 (IntAct/BioGRID) [PMID 21907836]; PSME1 (BioGRID) [PMID 35831314]; PSME3 (BioGRID) [PMID 26344197]; PTPN11 (BioGRID) [PMID 35831314]; PWP2 (IntAct/BioGRID) [PMID 21907836]; RAN (BioGRID) [PMID 21907836]; RBBP4 (IntAct/BioGRID) [PMID 21907836]; RBM39 (IntAct/BioGRID) [PMID 21907836]; RBMX (BioGRID) [PMID 21907836]; RBPJ (BioGRID) [PMID 35831314]; RCC1 (BioGRID) [PMID 21907836]; RCC2 (IntAct/BioGRID) [PMID 21907836].
HDGF interacts with RCL1 (BioGRID) [PMID 21907836]; RCOR1 (BioGRID) [PMID 35831314]; RFC1 (IntAct/BioGRID) [PMID 21907836]; RFC3 (BioGRID) [PMID 21907836]; RFC4 (IntAct/BioGRID) [PMID 21907836]; RFC5 (IntAct/BioGRID) [PMID 21907836]; RIGI (BioGRID) [PMID 32513696]; RIPK4 (IntAct/BioGRID) [PMID 32707033]; RNA18S5 (BioGRID) [PMID 21907836]; RNA28S5 (BioGRID) [PMID 21907836]; RPA1 (IntAct/BioGRID) [PMID 21907836]; RPL10 (BioGRID) [PMID 21907836]; RPL17 (IntAct/BioGRID) [PMID 21907836]; RPL19 (IntAct/BioGRID) [PMID 21907836]; RPL22 (IntAct/BioGRID) [PMID 21907836]; RPL32 (IntAct/BioGRID) [PMID 21907836]; RPL34 (IntAct/BioGRID) [PMID 21907836]; RPL35 (IntAct/BioGRID) [PMID 21907836]; RPL35A (IntAct/BioGRID) [PMID 21907836]; RPN2 (BioGRID) [PMID 36168628]; RPP38 (BioGRID) [PMID 21907836]; RPS11 (IntAct/BioGRID) [PMID 21907836]; RPS15A (IntAct/BioGRID) [PMID 21907836]; RPS23 (IntAct/BioGRID) [PMID 21907836]; RPS27A (BioGRID) [PMID 21907836].
HDGF interacts with RPS6 (BioGRID) [PMID 34079125]; RRP1B (IntAct/BioGRID) [PMID 21907836]; RSL1D1 (IntAct/BioGRID) [PMID 21907836]; RUVBL1 (BioGRID) [PMID 21907836]; SH2D3C (IntAct/BioGRID) [PMID 31980649]; SH2D4A (BioGRID) [PMID 22863883]; SH3GL3 (IntAct/BioGRID) [PMID 31980649]; SLC25A3 (IntAct/BioGRID) [PMID 21907836]; SLC25A5 (IntAct/BioGRID) [PMID 21907836]; SLC7A6 (BioGRID) [PMID 35271311]; SMAD4 (BIND/HPRD) [PMID 15761153]; SMARCA5 (BioGRID) [PMID 21907836]; SMARCB1 (IntAct) [PMID 30108113]; SMC3 (IntAct/BioGRID) [PMID 21907836]; SNRPD1 (IntAct/BioGRID) [PMID 21907836, 35831314]; SNRPF (BioGRID) [PMID 22863883]; SP1 (BioGRID) [PMID 35831314]; SPEN (BioGRID) [PMID 35831314]; SRP68 (BioGRID) [PMID 21907836]; SRP72 (BioGRID) [PMID 21907836]; SRPK1 (IntAct/BioGRID) [PMID 21907836]; SRSF1 (IntAct/BioGRID) [PMID 21907836]; SRSF2 (IntAct/BioGRID) [PMID 21907836]; SRSF3 (IntAct/BioGRID) [PMID 21907836]; SRSF5 (IntAct/BioGRID) [PMID 21907836].
HDGF interacts with SRSF7 (IntAct/BioGRID) [PMID 21907836]; SSB (BioGRID) [PMID 21907836]; SSR1 (IntAct/BioGRID) [PMID 21907836]; SSRP1 (IntAct/BioGRID) [PMID 21907836]; STAU1 (IntAct/BioGRID) [PMID 21907836]; SUB1 (IntAct/BioGRID) [PMID 21907836]; SUPT16H (IntAct/BioGRID) [PMID 21907836]; TAGLN (IntAct) [PMID 32774160]; TBL1X (BioGRID) [PMID 35831314]; TBL1XR1 (BioGRID) [PMID 35831314]; THOC3 (BioGRID) [PMID 21907836]; THOP1 (BioGRID) [PMID 35831314]; TMPO (IntAct/BioGRID) [PMID 21907836]; TNIP1 (BioGRID) [PMID 36898370]; TOP1 (IntAct/BioGRID) [PMID 21907836]; TPD52L2 (BioGRID) [PMID 35831314]; TPM4 (BioGRID) [PMID 35831314]; TPT1 (BioGRID) [PMID 28846114]; TRIM24 (IntAct/BioGRID) [PMID 24981860]; TRIM67 (BioGRID) [PMID 36215168]; TRMT10C (BioGRID) [PMID 21907836]; TSR1 (IntAct/BioGRID) [PMID 21907836]; TXN (BioGRID) [PMID 35831314]; U2AF1 (IntAct/BioGRID) [PMID 21907836]; U2AF2 (BioGRID) [PMID 21907836, 26641092].
HDGF interacts with UBA52 (BioGRID) [PMID 21907836]; UBB (BioGRID) [PMID 21907836]; UBC (BioGRID) [PMID 21907836]; UBE2M (BioGRID) [PMID 28581483]; UBR7 (BioGRID) [PMID 22863883]; VCP (BioGRID) [PMID 35562734]; WDR36 (IntAct/BioGRID) [PMID 21907836]; WDR5 (IntAct/BioGRID) [PMID 21907836]; XBP1 (IntAct/BioGRID) [PMID 20211142]; XRCC5 (IntAct/BioGRID) [PMID 21907836]; XRCC6 (IntAct/BioGRID) [PMID 21907836]; YAF2 (BioGRID) [PMID 27684187]; YWHAE (BioGRID) [PMID 35831314]; YWHAQ (BioGRID) [PMID 35831314]; ZC3HAV1 (IntAct/BioGRID) [PMID 21907836]; ZRANB1 (BioGRID) [PMID 35944360]; ZRANB2 (BioGRID) [PMID 21907836].
HDGF is in a complex with ACTB (CORUM) [PMID 17620012]; API5 (CORUM) [PMID 17620012]; C1QBP (CORUM) [PMID 17620012]; CKB (CORUM) [PMID 17620012]; CTNNB1 (CORUM) [PMID 28751441]; DDX39A (CORUM) [PMID 17620012]; DDX5 (CORUM) [PMID 28751441]; EMD (CORUM) [PMID 17620012]; H1-1 (CORUM) [PMID 17620012]; HNRNPK (CORUM) [PMID 17620012]; HNRNPL (CORUM) [PMID 17620012]; HNRNPU (CORUM) [PMID 17620012]; ILF3 (CORUM) [PMID 17620012]; IQGAP1 (CORUM) [PMID 17620012]; LEMD3 (CORUM) [PMID 17620012]; LMNB1 (CORUM) [PMID 17620012]; LSM8 (CORUM) [PMID 17620012]; NMI (CORUM) [PMID 17620012]; PDCD4 (CORUM) [PMID 17620012]; RBL2 (CORUM) [PMID 17620012]; SNRPD1 (CORUM) [PMID 17620012]; THRA (CORUM) [PMID 17620012]; YWHAE (CORUM) [PMID 17620012]; YWHAQ (CORUM) [PMID 17620012].